GO term: tooth eruption
Species: Macaca mulatta
Database: Gene Ontology annotations
Description: The tooth development process in which the teeth enter the mouth and become visible.
Identifier: GO:0044691
Parent terms: is a animal gross anatomical part developmental process; part of odontogenesis
Aspect: biological process
Evidence codes: IEA electronic annotation

Genes annotated directly (1):
- FAM20A (FAM20A golgi associated secretory pathway pseudokinase): involved in, IEA
